Disease: autosomal dominant polycystic kidney disease
Species: Rattus norvegicus
Database: Rat Genome Database disease ontology annotations
Description: A polycystic kidney disease characterized by the presence of multiple cysts located in the kidney resulting from ciliopathy that disrupts the function of primary cilium, inherited in an autosomal dominant fashion.
Identifier: DOID:898
Synonyms: ADPKD; adult polycystic kidney disease; congenital biliary ectasias
Parent terms: is a autosomal dominant disease; is a polycystic kidney disease
Child terms with annotated genes: polycystic kidney disease 8 (1); polycystic kidney disease 6 (1); polycystic kidney disease 7 (1); polycystic kidney disease 1 (2); polycystic kidney disease 2 (2); polycystic kidney disease 3 (3); polycystic kidney disease 9 (1)
Evidence codes: IAGP association of genotype and phenotype; IEP expression pattern; ISO sequence orthology; ISS sequence or structural similarity

Genes annotated directly (39):
- Havcr1 (hepatitis A virus cellular receptor 1): ISO PMID:12388382
- Cfb (complement factor B): disease progression, ISO PMID:24494798
- Bicc1 (BicC family RNA binding protein 1): ISS from MouseDO
- Lrp6 (LDL receptor related protein 6): ISO from ClinVar PMID:25741868
- Stat6 (signal transducer and activator of transcription 6): ISO PMID:16399078
- Itga8 (integrin subunit alpha 8): ISO PMID:18277079
- Il1rn (interleukin 1 receptor antagonist): ISO PMID:9090470
- Dnajb11 (DnaJ heat shock protein family (Hsp40) member B11): ISO from ClinVar PMID:25741868
- Slc34a1 (solute carrier family 34 member 1): disease progression, IEP PMID:11004225
- Serping1 (serpin family G member 1): disease progression, ISO PMID:24494798
- Mmp1 (matrix metallopeptidase 1): ISO PMID:10644865
- C9 (complement C9): disease progression, ISO PMID:24494798
- Lrp2 (LDL receptor related protein 2): IEP PMID:11841627
- Angpt2 (angiopoietin 2): IEP PMID:16628643
- Onecut2 (one cut homeobox 2): ISO from ClinVar
- Cd14 (CD14 molecule): disease progression, ISO PMID:20555320
- Dkk3 (dickkopf WNT signaling pathway inhibitor 3): ISO from ClinVar
- Anks6 (ankyrin repeat and sterile alpha motif domain containing 6): ISO from CTD PMID:12089381
- Ift140 (intraflagellar transport 140): ISO from ClinVar PMID:22282595
- Pkhd1 (PKHD1 ciliary IPT domain containing fibrocystin/polyductin): ISO from ClinVar
- Pkd2 (polycystin 2, transient receptor potential cation channel): ISO from ClinVar PMID:10369752; ISO from ClinVar PMID:10405208; ISO from ClinVar PMID:10411676; 3 more | onset, ISO PMID:22863349
- Lrp5 (LDL receptor related protein 5): susceptibility, IAGP PMID:25920554
- Alg9 (ALG9, alpha-1,2-mannosyltransferase): ISO from ClinVar PMID:25741868
- Mtor (mechanistic target of rapamycin kinase): ISO PMID:23195001
- Nphp3 (nephrocystin 3): ISS from MouseDO
- Cdkn1a (cyclin-dependent kinase inhibitor 1A): IEP PMID:17714589
- Edn1 (endothelin 1): ISO PMID:12629276
- Gpbar1 (G protein-coupled bile acid receptor 1): ISO PMID:28543567
- Lcn2 (lipocalin 2): ISO PMID:22258321 | disease progression, ISO PMID:20921623
- Ganab (glucosidase II alpha subunit): ISO from CTD; ISO from ClinVar
- Pkd1 (polycystin 1, transient receptor potential channel interacting): ISO from ClinVar PMID:10200984; ISO from ClinVar PMID:10854095; ISO from ClinVar PMID:10987650; 3 more | severity, ISO PMID:23064367
- Brd4 (bromodomain containing 4): ISO from CTD PMID:25877301
- Myc (MYC proto-oncogene, bHLH transcription factor): ISO PMID:18356167; ISO from CTD PMID:25877301; ISS from MouseDO
- Pitx2 (paired-like homeodomain 2): IEP PMID:20926632
- Mmp9 (matrix metallopeptidase 9): ISO PMID:10644865
- Pparg (peroxisome proliferator-activated receptor gamma): ISO from CTD PMID:20210794
- Fos (Fos proto-oncogene, AP-1 transcription factor subunit): ISO PMID:16049073
- Spp1 (secreted phosphoprotein 1): IEP PMID:20926632
- Rps6kb1 (ribosomal protein S6 kinase B1): IEP PMID:16221708

Further genes annotated to more specific terms (2):
Alg5 Nek8
